# Pdcs, Spleen

Organism: Homo sapiens
Source: singleCellBase
Tissue: Spleen

Markers, PMID 29808007 (2):
- LILRA
- TCF4 (transcription factor 4)

Papers: Monocyte-derived IL-1 and IL-6 are differentially required for cytokine-release syndrome and neurotoxicity due to CAR T cells
